meiotic nuclear membrane microtubule tethering complex
Bos taurus, Gene Ontology annotations

A nuclear membrane protein complex which connects the nuclear outer and inner membranes together, and links links the nuclear lumen to cytoplasmic microtubules during meiosis.

Identifier: GO:0034993
Synonyms: LINC complex; LInker of Nucleoskeleton and Cytoskeleton complex; SUN-KASH complex
Parent terms: is a nuclear membrane microtubule tethering complex; part of microtubule organizing center attachment site
Aspect: cellular component
Evidence codes: IBA biological aspect of ancestor; IEA electronic annotation

Genes annotated directly (3):
- CLMN (calmin): part of, IBA
- KASH5 (KASH domain containing 5): part of, IEA; IBA
- SUN3 (Sad1 and UNC84 domain containing 3): part of, IBA

Genes annotated directly: part of, IEA (4):
- SUN2 (Sad1 and UNC84 domain containing 2)
- SYNE2 (spectrin repeat containing nuclear envelope protein 2)
- SYNE3 (spectrin repeat containing nuclear envelope family member 3)
- SYNE4 (spectrin repeat containing nuclear envelope family member 4)
